Organism: Aspergillus nidulans FGSC A4
Source: Gene Ontology annotations
Aspect: molecular function
Evidence codes: IEA electronic annotation; ISS sequence or structural similarity

Genes annotated directly (2):
- ANIA_06165: enables, IEA
- cbf5: enables, IEA; ISS

GO term: snRNA pseudouridine synthase activity
Catalysis of the reaction: uridine in snRNA = pseudouridine in snRNA. Conversion of uridine in an snRNA molecule to pseudouridine by rotation of the C1'-N-1 glycosidic bond of uridine in RNA to a C1'-C5.
Identifier: GO:0106032
Parent terms: is a pseudouridine synthase activity; is a catalytic activity, acting on RNA
